GO term: early endosome membrane
Species: Macaca mulatta
Database: Gene Ontology annotations
Description: The lipid bilayer surrounding an early endosome.
Identifier: GO:0031901
Parent terms: is a endosome membrane; part of early endosome
Child terms with annotated genes: cytoplasmic side of early endosome membrane (2); postsynaptic early endosome membrane (1)
Aspect: cellular component
Evidence codes: IBA biological aspect of ancestor; IEA electronic annotation; ISS sequence or structural similarity

Genes annotated directly (6):
- SNX12 (sorting nexin 12): is active in, IBA
- CFTR (CF transmembrane conductance regulator): located in, IEA; ISS
- RUFY1 (RUN and FYVE domain containing 1): located in, IEA | is active in, IEA
- SORL1 (sortilin related receptor 1): located in, IEA | is active in, IEA
- RAB14 (RAB14, member RAS oncogene family): located in, IEA | is active in, IEA
- LAMP3 (lysosomal associated membrane protein 3): located in, IEA; ISS

Genes annotated directly: located in, IEA (140):
A0A5F8A6E2 A0A5F8AGU7 ABCA7 ABCB6 APPL1 APPL2 ARF6 ARL8B ATG9A ATP11B ATP11C ATP13A3 ATP7A ATP9A BOK CD274 CDC50A CLCN3 CLIP3 CLN3 CLVS1 CLVS2 CMTM6 DAGLA DNAJC13
EEA1 EGFR EHD1 EPHA4 EPHA8 EPHB1 EPS15 FCMR GGA1 GGA2 GGA3 GPNMB H9H2Y6 HGS HPS6 INPP4A INPP5B ITCH KCNH1 KIF16B LAMP5 LOC100426197 LOC106995452 LOC106996081 LOC106996676
LOC694372 LOC714964 LOC715737 LOC719082 LOC719702 LOC720132 LOC720309 LOC720351 LOC721575 LOC722711 LOC723473 MAMU-A MAMU-A3 MAMU-AG MAMU-B MAMU-B18 MAMU-E MAMU-F MAMU-I MAPKAP1 MARCHF3 MIER2 MMGT1 MR1 MTMR2
NAPEPLD NEU3 NSG1 NTRK1 NTRK2 OCRL OR51E2 OSBPL6 PDLIM4 PI4K2A PI4K2B PIKFYVE PLA2G4E PLD3 PLEKHF2 PLPP2 PML PSEN1 RAB11FIP5 RAB44 RAB4A RAB4B RAB5A RAB5B RAB5C
RAC1 RCC2 SH3GL1 SLC15A4 SLC1A1 SLC30A10 SLC31A1 SLC39A14 SLC5A7 SLC9A3 SNX1 SNX13 SNX16 SNX19 SNX2 SNX27 SNX30 SNX6 SNX7 SORCS2 SPHK1 STAM STAM2 STX12 STX7
SYNDIG1 TECPR1 TMEM163 TMEM207 TMEM63A TMEM63B TMEM9B TPCN1 UBXN6 VAMP8 VPS41 VTI1B WASHC1 WDR81 WIPI1

Genes annotated directly: located in, IEA | is active in, IBA (7):
MARCHF1 SNX21 ENTREP1 ZFYVE9 LDLRAD4 ZFYVE28 SNX20

Genes annotated directly: is active in, IEA (6):
- PPP1R21 (protein phosphatase 1 regulatory subunit 21)
- GPR65 (G protein-coupled receptor 65)
- SLC35D3 (solute carrier family 35 member D3)
- TLR9 (toll like receptor 9)
- APP (amyloid beta precursor protein)
- LOC695887

Genes annotated directly: is active in, IBA | located in, IEA (10):
PMEPA1, TMEM184A, MON2, SNX4, DOP1B, SNX3, WDR91, ZFYVE16, MARCHF8, SNX8

Further genes annotated to more specific terms (3):
- GRIPAP1 (GRIP1 associated protein 1)
- RAB21 (RAB21, member RAS oncogene family)
- SNX5 (sorting nexin 5)
